retinal
Homo sapiens, DSigDB

Evidence: ChEMBL activity

Targets (2):
- ALDH1A1 (aldehyde dehydrogenase 1 family member A1): Potency 22387.2 nM
- OPN1LW (opsin 1, long wave sensitive)
